Organism: Homo sapiens
Source: miEAA, GO Annotations indirect mature

microRNAs (395):
hsa-miR-372-5p, hsa-miR-6843-3p, hsa-miR-371a-5p, hsa-miR-3130-5p, hsa-miR-3617-5p, hsa-miR-3940-5p, hsa-miR-383-3p, hsa-miR-6720-5p, hsa-miR-6511a-5p, hsa-miR-661, hsa-miR-139-3p, hsa-miR-6748-5p, hsa-miR-4438, hsa-miR-3529-5p, hsa-miR-15b-5p, hsa-miR-4758-5p, hsa-miR-6738-5p, hsa-miR-5691, hsa-miR-4713-5p, hsa-miR-4664-5p, hsa-miR-7111-3p, hsa-miR-3115, hsa-miR-4434, hsa-miR-206, hsa-miR-616-5p,
hsa-miR-6781-3p, hsa-miR-3679-3p, hsa-miR-6781-5p, hsa-miR-5010-3p, hsa-miR-3149, hsa-miR-582-5p, hsa-miR-1253, hsa-miR-3661, hsa-miR-34c-5p, hsa-miR-15a-5p, hsa-miR-6756-5p, hsa-miR-4284, hsa-miR-431-3p, hsa-miR-6779-5p, hsa-miR-5197-3p, hsa-miR-3154, hsa-miR-6770-5p, hsa-miR-497-5p, hsa-miR-6856-3p, hsa-miR-3152-5p, hsa-miR-5194, hsa-miR-1270, hsa-miR-4291, hsa-miR-3127-3p, hsa-miR-7847-3p,
hsa-miR-425-5p, hsa-miR-6829-3p, hsa-miR-8052, hsa-miR-4257, hsa-let-7c-3p, hsa-miR-3200-3p, hsa-miR-3187-5p, hsa-miR-3650, hsa-miR-6766-5p, hsa-miR-2682-3p, hsa-miR-4644, hsa-miR-4747-5p, hsa-miR-3663-5p, hsa-miR-1238-3p, hsa-miR-4536-5p, hsa-miR-379-5p, hsa-miR-3120-3p, hsa-miR-6832-3p, hsa-miR-4483, hsa-miR-411-5p, hsa-miR-766-5p, hsa-miR-6727-3p, hsa-miR-4435, hsa-miR-4274, hsa-miR-939-3p,
hsa-miR-6774-5p, hsa-miR-7977, hsa-miR-101-3p, hsa-miR-196a-3p, hsa-miR-151a-5p, hsa-miR-33a-5p, hsa-miR-4745-5p, hsa-miR-6848-3p, hsa-miR-503-3p, hsa-miR-6876-5p, hsa-miR-4480, hsa-miR-216a-3p, hsa-miR-4537, hsa-miR-588, hsa-miR-1180-3p, hsa-miR-4535, hsa-miR-6871-5p, hsa-miR-6780a-3p, hsa-miR-4261, hsa-miR-27a-3p, hsa-miR-4779, hsa-miR-4252, hsa-miR-125a-3p, hsa-miR-378a-5p, hsa-miR-7106-3p,
hsa-miR-4266, hsa-miR-409-3p, hsa-miR-3619-5p, hsa-miR-203b-5p, hsa-miR-6718-5p, hsa-miR-124-3p, hsa-miR-6844, hsa-miR-1910-3p, hsa-miR-6867-3p, hsa-miR-4499, hsa-miR-6890-3p, hsa-miR-7843-3p, hsa-miR-29a-5p, hsa-miR-6821-3p, hsa-miR-484, hsa-miR-759, hsa-miR-5698, hsa-miR-371b-5p, hsa-miR-3652, hsa-miR-921, hsa-miR-7111-5p, hsa-miR-922, hsa-miR-373-5p, hsa-miR-3934-5p, hsa-miR-670-3p,
hsa-miR-6750-3p, hsa-miR-4695-5p, hsa-miR-6783-5p, hsa-miR-6716-5p, hsa-miR-5787, hsa-miR-6516-5p, hsa-miR-6864-3p, hsa-miR-6780b-5p, hsa-miR-5189-5p, hsa-miR-1303, hsa-miR-650, hsa-miR-615-3p, hsa-miR-4505, hsa-miR-92a-3p, hsa-miR-4271, hsa-miR-3612, hsa-miR-30e-5p, hsa-miR-5196-5p, hsa-miR-6887-3p, hsa-miR-26b-5p, hsa-miR-1293, hsa-miR-5571-5p, hsa-miR-4755-3p, hsa-miR-3126-3p, hsa-miR-3170,
hsa-miR-1298-3p, hsa-miR-6721-5p, hsa-miR-6741-3p, hsa-miR-4701-5p, hsa-miR-3187-3p, hsa-miR-6857-3p, hsa-miR-6799-5p, hsa-miR-197-3p, hsa-miR-548au-3p, hsa-miR-19b-3p, hsa-miR-129-5p, hsa-let-7b-5p, hsa-miR-545-3p, hsa-miR-3198, hsa-miR-6769b-5p, hsa-miR-3684, hsa-miR-122b-5p, hsa-miR-548e-5p, hsa-miR-3689b-3p, hsa-miR-199b-5p, hsa-miR-5089-5p, hsa-miR-3202, hsa-miR-4753-3p, hsa-miR-4733-3p, hsa-miR-3156-3p,
hsa-miR-4707-3p, hsa-miR-4728-5p, hsa-miR-193b-5p, hsa-miR-655-5p, hsa-miR-4494, hsa-miR-31-5p, hsa-miR-4531, hsa-miR-6819-5p, hsa-miR-3130-3p, hsa-miR-6769a-5p, hsa-miR-764, hsa-miR-6512-3p, hsa-miR-3064-5p, hsa-miR-3192-5p, hsa-miR-635, hsa-miR-4722-5p, hsa-miR-144-3p, hsa-miR-4313, hsa-miR-494-3p, hsa-miR-7850-5p, hsa-miR-3922-5p, hsa-miR-4306, hsa-miR-6872-3p, hsa-miR-1273h-5p, hsa-miR-194-3p,
hsa-miR-6780a-5p, hsa-miR-5192, hsa-miR-6849-3p, hsa-miR-6833-5p, hsa-miR-873-3p, hsa-miR-214-3p, hsa-miR-4533, hsa-miR-4763-5p, hsa-miR-92a-2-5p, hsa-miR-4715-3p, hsa-miR-6877-5p, hsa-miR-4716-3p, hsa-miR-4481, hsa-miR-6860, hsa-miR-625-5p, hsa-miR-1915-3p, hsa-miR-1258, hsa-miR-424-5p, hsa-miR-363-5p, hsa-miR-4651, hsa-miR-140-5p, hsa-miR-151b, hsa-miR-140-3p, hsa-miR-766-3p, hsa-miR-449a,
hsa-miR-23b-5p, hsa-miR-193b-3p, hsa-miR-6086, hsa-miR-487b-3p, hsa-miR-4793-3p, hsa-miR-127-5p, hsa-miR-624-3p, hsa-miR-6794-5p, hsa-miR-130b-3p, hsa-miR-4484, hsa-miR-4320, hsa-miR-3681-3p, hsa-miR-629-3p, hsa-miR-1301-3p, hsa-miR-6806-3p, hsa-miR-27b-3p, hsa-miR-3140-3p, hsa-miR-6081, hsa-miR-26a-5p, hsa-miR-631, hsa-miR-516b-5p, hsa-miR-4507, hsa-miR-5193, hsa-miR-613, hsa-miR-6778-3p,
hsa-miR-6730-5p, hsa-miR-4520-3p, hsa-miR-4722-3p, hsa-miR-199a-5p, hsa-miR-4309, hsa-miR-6782-5p, hsa-miR-6838-5p, hsa-miR-6854-5p, hsa-miR-4428, hsa-miR-608, hsa-miR-377-5p, hsa-miR-6131, hsa-miR-6839-3p, hsa-miR-21-5p, hsa-miR-5586-3p, hsa-miR-6855-5p, hsa-miR-130b-5p, hsa-miR-6757-3p, hsa-miR-4752, hsa-miR-6831-3p, hsa-miR-4723-5p, hsa-miR-612, hsa-miR-4516, hsa-miR-4638-3p, hsa-miR-342-5p,
hsa-miR-3689a-3p, hsa-miR-33a-3p, hsa-miR-532-3p, hsa-miR-4725-3p, hsa-miR-599, hsa-miR-4776-3p, hsa-miR-488-3p, hsa-miR-6504-3p, hsa-miR-4784, hsa-miR-6756-3p, hsa-miR-3606-5p, hsa-miR-761, hsa-miR-4301, hsa-miR-490-3p, hsa-miR-1238-5p, hsa-miR-4430, hsa-miR-16-5p, hsa-miR-3124-3p, hsa-miR-4451, hsa-let-7a-5p, hsa-miR-1-3p, hsa-miR-6726-3p, hsa-miR-6753-5p, hsa-miR-3928-5p, hsa-miR-6868-3p,
hsa-miR-7150, hsa-miR-331-3p, hsa-miR-1827, hsa-miR-3943, hsa-miR-149-3p, hsa-miR-6842-3p, hsa-miR-3199, hsa-miR-4482-5p, hsa-miR-7703, hsa-miR-6807-5p, hsa-miR-1307-3p, hsa-miR-3672, hsa-miR-93-5p, hsa-let-7i-3p, hsa-miR-6790-3p, hsa-miR-3179, hsa-miR-6825-5p, hsa-miR-455-3p, hsa-miR-1248, hsa-miR-5703, hsa-miR-3692-3p, hsa-miR-4727-3p, hsa-miR-30b-3p, hsa-miR-3150b-3p, hsa-miR-34a-5p,
hsa-miR-6742-5p, hsa-miR-6764-5p, hsa-miR-7155-5p, hsa-miR-5584-3p, hsa-miR-1914-3p, hsa-miR-4797-5p, hsa-miR-4638-5p, hsa-miR-6883-5p, hsa-miR-641, hsa-miR-6499-3p, hsa-miR-101-5p, hsa-miR-6745, hsa-miR-192-3p, hsa-miR-137-3p, hsa-miR-7151-3p, hsa-miR-6504-5p, hsa-miR-185-5p, hsa-miR-23a-5p, hsa-miR-128-3p, hsa-miR-320e, hsa-miR-1304-3p, hsa-miR-6737-5p, hsa-miR-6798-5p, hsa-miR-508-5p, hsa-miR-6881-3p,
hsa-miR-877-3p, hsa-miR-183-5p, hsa-miR-195-5p, hsa-miR-218-5p, hsa-miR-6870-5p, hsa-miR-2355-5p, hsa-miR-4485-5p, hsa-miR-500b-3p, hsa-miR-1289, hsa-miR-3689c, hsa-miR-5681a, hsa-miR-2467-3p, hsa-miR-1227-3p, hsa-miR-6812-5p, hsa-miR-1237-3p, hsa-miR-4294, hsa-miR-3177-5p, hsa-miR-548s, hsa-miR-6832-5p, hsa-miR-4455, hsa-miR-6888-5p, hsa-miR-2113, hsa-miR-1285-3p, hsa-miR-4650-3p, hsa-miR-222-3p,
hsa-miR-4652-5p, hsa-miR-590-3p, hsa-miR-125b-5p, hsa-miR-6836-3p, hsa-miR-4476, hsa-miR-6863, hsa-miR-7109-3p, hsa-miR-6805-3p, hsa-miR-92b-3p, hsa-miR-449b-5p, hsa-miR-4460, hsa-miR-7851-3p, hsa-miR-4772-3p, hsa-miR-6747-5p, hsa-miR-6791-3p, hsa-miR-6785-5p, hsa-miR-335-5p, hsa-miR-646, hsa-miR-620, hsa-miR-7106-5p

microRNA set: poly(A)+ mRNA export from nucleus (GO:0016973)
